Organism: Schizosaccharomyces pombe
Source: PomBase single-locus phenotype annotations

Genes whose perturbation gives this phenotype (3):
- bqt4 (integral nuclear inner membrane protein Bqt4): bqt4-F46A (amino_acid_mutation, Not assayed or wild type, microscopy) PMID:30462301; bqt4-deltaTM (partial_amino_acid_deletion, Not assayed or wild type, microscopy) PMID:19948484
- lem2 (LEM domain nuclear inner membrane protein Heh1/Lem2): lem2-Cterm (partial_amino_acid_deletion, Not assayed or wild type, microscopy) PMID:26744419; lem2-Nterm (partial_amino_acid_deletion, Not assayed or wild type, microscopy) PMID:26744419
- rap1 (telomere-binding protein Rap1): rap1-D499A,E500A (amino_acid_mutation, Not assayed or wild type, microscopy) PMID:30462301

Phenotype: abolished protein localization to nuclear envelope during vegetative growth
A cell phenotype observed in the vegetative growth phase of the life cycle in which the localization of a protein to the nuclear envelope is abolished.
Identifier: FYPO:0004886
Synonyms: abolished protein localisation to nuclear envelope during vegetative growth; protein localization to nuclear envelope abolished during vegetative growth
Parent terms: is a abolished protein localization to nucleus during vegetative growth; is a abnormal protein localization to nuclear envelope during vegetative growth
